Compounds and their targets, DGIdb
Organism: Homo sapiens
Each line gives the genes, then the name.

FPR1 (agonist; GuideToPharmacology) -> MET-MET-TRP-LEU-LEU
FPR1 (agonist; GuideToPharmacology) -> AG-09/1
FPR1 (agonist; GuideToPharmacology) -> FMET-ILE-VAL-ILE-LEU
FPR1 (agonist; GuideToPharmacology) -> GG-2P20
FPR1 (agonist; GuideToPharmacology) -> [125I]CATHEPSIN G (HUMAN)
FPR1 (agonist; GuideToPharmacology); FPR2 (agonist; GuideToPharmacology) -> COMPOUND R-(-)-5F [PMID: 22607879]
FPR1 (agonist; GuideToPharmacology); FPR2 (agonist; GuideToPharmacology) -> FMET-ILE-VAL-THR-LEU-PHE
FPR1 (agonist; GuideToPharmacology); FPR2 (agonist; GuideToPharmacology) -> BMS-986235
FPR1 (inhibitor; GuideToPharmacology) -> DIAMIDE 7
FPR1 (inhibitor; GuideToPharmacology) -> [125I]CHIPS
FPR1 (inhibitor; GuideToPharmacology) -> METHIONINE BENZIMIDAZOLE 6
FPR1 (inhibitor; GuideToPharmacology) -> GROUP E 1682-2106 [PMID:16118363]
FPR1 (inhibitor; GuideToPharmacology) -> BVT173187
FPR1 (inhibitor; GuideToPharmacology) -> I-BOC-MET-LEU-PHE
FPR1 (inhibitor; GuideToPharmacology) -> T-BOC-MET-LEU-PHE
FPR1 (inhibitor; GuideToPharmacology) -> 3570-0208 [PMID:19807662]
FPR1 (inhibitor; GuideToPharmacology) -> CYCLOSPORIN H
FPR1 (inhibitor; GuideToPharmacology); FPR2 (inhibitor; GuideToPharmacology) -> T-BOC-FLFLF
FPR1 (inhibitor; GuideToPharmacology); P2RX3 (modulator; GuideToPharmacology) -> SPINORPHIN
FPR2 (DTC) -> AG-09/96
FPR2 (DTC); FPR1 (DTC) -> AG-22
FPR2 (agonist; DTC, GuideToPharmacology) -> AG-26
FPR2 (agonist; DTC, GuideToPharmacology); FPR1 (agonist; GuideToPharmacology) -> FMET-LEU-PHE
FPR2 (agonist; GuideToPharmacology) -> N36
FPR2 (agonist; GuideToPharmacology) -> PYRAZOLONE, 1
FPR2 (agonist; GuideToPharmacology) -> MMK-1
FPR2 (agonist; GuideToPharmacology) -> SERUM AMYLOID A
FPR2 (agonist; GuideToPharmacology) -> AMYLOID β
FPR2 (agonist; GuideToPharmacology) -> ANNEXIN I
FPR2 (agonist; GuideToPharmacology) -> ACT-389949
FPR2 (agonist; GuideToPharmacology) -> PRP106-126
FPR2 (agonist; GuideToPharmacology) -> T21/DP107
FPR2 (agonist; GuideToPharmacology) -> PSMα3
FPR2 (agonist; GuideToPharmacology) -> ASPIRIN TRIGGERED LIPOXIN A4
FPR2 (agonist; GuideToPharmacology) -> QUIN-C1
FPR2 (agonist; GuideToPharmacology) -> ATLA2
FPR2 (agonist; GuideToPharmacology) -> [3H]LXA4
FPR2 (agonist; GuideToPharmacology) -> CGEN-855A
FPR2 (agonist; GuideToPharmacology) -> V3 PEPTIDE
FPR2 (agonist; GuideToPharmacology) -> SHAAGTIDE
